UCHL5 K562 (part 1 of 2)
Homo sapiens, ENCODE eCLIP, as collected in the RBP Gene Set Collection v1.0

Content: genes whose RNA carries reproducible eCLIP peaks of the protein in the named cell line

Bound RNAs (3995):
AAMP, AARS1, AARS2, AARSD1, AATF, ABCA11P, ABCA2, ABCA7, ABCB6, ABCC1, ABCC4, ABCC5, ABCF1, ABCF2, ABCF2-H2BK1, ABHD16A, ABHD17A, ABHD2, ABI1, ABL1, ABL2, ABT1, ACAA1, ACACA, ACAD9,
ACADM, ACADVL, ACAP2, ACAP3, ACAT1, ACAT2, ACBD3, ACBD5, ACBD6, ACIN1, ACO2, ACOT9, ACSM3, ACSS2, ACTB, ACTN1, ACTN4, ACTR1B, ACTR2, ACTR3, ACTR6, ADAM10, ADAM17, ADAM9, ADAMTS14,
ADAMTS3, ADAMTSL4, ADAR, ADAT2, ADCY3, ADCY7, ADD1, ADD2, ADD3, ADGRE2, ADGRE5, ADGRV1, ADK, ADNP, ADRM1, ADSS2, AEBP2, AFAP1-AS1, AFDN, AFF1, AFF4, AFG2A, AFG3L1P, AFG3L2, AFMID,
AGAP1, AGAP3, AGAP6, AGL, AGO1, AGO2, AGO3, AGRN, AHCTF1, AHI1, AHNAK, AHSA1, AHSA2P, AHSP, AIG1, AIMP1, AJM1, AK1, AKAP1, AKAP11, AKAP17A, AKAP8, AKAP8L, AKAP9, AKNAD1,
AKR1E2, AKT1, AKT1S1, AKT2, ALDH1A2, ALDH1L2, ALDH2, ALG11, ALG13, ALKBH6, ALMS1, ALS2, ALYREF, AMDHD2, AMOTL1, AMPD2, ANAPC1, ANAPC13, ANAPC15, ANAPC2, ANAPC5, ANAPC7, ANGEL2, ANK1, ANKFY1,
ANKHD1, ANKHD1-EIF4EBP3, ANKIB1, ANKLE2, ANKMY2, ANKRA2, ANKRD11, ANKRD12, ANKRD13A, ANKRD13D, ANKRD17, ANKRD23, ANKRD26, ANKRD27, ANKRD28, ANKRD36, ANKRD36B, ANKRD36C, ANKRD39, ANKRD40, ANKRD50, ANKS1A, ANKS6, ANKZF1, ANLN,
ANO10, ANO8, ANO9, ANP32A, ANP32B, ANP32E, ANTXR2, ANXA1, ANXA5, ANXA7, AP1B1, AP1G1, AP1G2, AP2A1, AP2A2, AP2B1, AP2M1, AP3B1, AP3D1, AP4B1, APAF1, APBA2, APBB3, APC, APEH,
APEX1, API5, APLP2, APOLD1, APRG1, AQR, ARAF, ARAP1, ARB2A, ARCN1, ARFGAP1, ARFGEF1, ARFGEF2, ARFIP2, ARGLU1, ARHGAP11A, ARHGAP11A-SCG5, ARHGAP11B, ARHGAP12, ARHGAP17, ARHGAP18, ARHGAP19, ARHGAP19-SLIT1, ARHGAP21, ARHGAP22,
ARHGAP4, ARHGAP45, ARHGAP5, ARHGAP6, ARHGDIA, ARHGEF1, ARHGEF10, ARHGEF12, ARHGEF19, ARHGEF2, ARHGEF25, ARHGEF6, ARHGEF7, ARID1A, ARID1B, ARID2, ARID3A, ARID4A, ARID4B, ARIH1, ARIH2, ARL1, ARL2, ARL2-SNX15, ARL6IP4,
ARMCX3, ARMH4, ARNT, ARPC1A, ARPC3, ARPC4, ARPC4-TTLL3, ARPC5, ARVCF, ASAP1, ASB1, ASB3, ASCC1, ASCC3, ASH1L, ASH2L, ASIC4, ASNS, ASPH, ASPM, ASXL1, ASXL2, ATAD1, ATAD2, ATAD2B,
ATAD3A, ATAD3B, ATAD5, ATF2, ATF3, ATF4, ATF5, ATF6, ATF6B, ATF7IP, ATF7IP2, ATG12, ATG13, ATG2A, ATG3, ATG4B, ATG7, ATL2, ATL3, ATM, ATN1, ATP11A, ATP11B, ATP13A1, ATP1B3,
ATP2A2, ATP2A3, ATP2B1, ATP2C1, ATP5F1A, ATP5F1C, ATP5F1D, ATP5IF1, ATP5ME, ATP5MF, ATP5MF-PTCD1, ATP5PD, ATP6V0A2, ATP6V1G2-DDX39B, ATP7B, ATP8B2, ATP8B3, ATP9B, ATPSCKMT, ATR, ATRX, ATXN2, ATXN2L, ATXN3, ATXN7,
ATXN7L1, ATXN7L3, AUH, AUNIP, AUP1, AURKAIP1, AURKB, AXIN1, B3GALNT2, B3GALT1-AS1, B4GALNT4, BABAM1, BACH1, BAG1, BAG5, BAG6, BAGE2, BAHCC1, BAIAP2L1, BAZ1A, BAZ1B, BAZ2A, BAZ2B, BBX, BCAP29,
BCAP31, BCAS2, BCAT1, BCCIP, BCL2L1, BCL2L12, BCL2L13, BCL2L2-PABPN1, BCL7A, BCL7B, BCLAF1, BCLAF3, BCOR, BCORL1, BCR, BDP1, BECN1, BEX4, BICD2, BIRC2, BIRC6, BIVM, BIVM-ERCC5, BLM, BLOC1S5,
BLOC1S5-TXNDC5, BLTP1, BLTP2, BLTP3A, BMI1, BMP2K, BMS1, BMS1P2, BMS1P20, BNIP2, BNIP3, BNIP3L, BOD1L1, BOP1, BPNT1, BPTF, BRAF, BRCA1, BRD1, BRD10, BRD2, BRD3, BRD4, BRD7, BRD8,
BRD9, BRF1, BRIP1, BRIX1, BRME1, BROX, BRPF1, BRPF3, BRSK1, BRWD1, BRWD3, BSCL2, BSDC1, BTAF1, BTF3, BTK, BTN2A1, BUB1B, BUB3, BYSL, BZW2, C10orf71, C11orf24, C11orf58, C11orf98,
C19orf25, C19orf53, C1GALT1, C1orf216, C1orf35, C1orf52, C1QBP, C20orf96, C21orf58, C22orf39, C2orf42, C5orf24, C6orf89, C8orf33, C9orf40, C9orf78, C9orf85P2, CA11, CAB39, CABIN1, CACTIN, CACYBP, CALCOCO1, CALCOCO2, CALM1,
CALM2, CALML4, CALR, CAMKMT, CAMSAP1, CAMTA1, CAND1, CANX, CAPN1, CAPN15, CAPN2, CAPRIN1, CAPRIN2, CAPZB, CARD8, CARS1, CASC3, CASP2, CASP8, CASP8AP2, CASS4, CAST, CAVIN2, CBFA2T3, CBFB,
CBS, CBX1, CBX3, CBX4, CBX5, CC2D1A, CC2D1B, CCAR1, CCAR2, CCDC112, CCDC12, CCDC124, CCDC125, CCDC136, CCDC137, CCDC14, CCDC144NL-AS1, CCDC15, CCDC169, CCDC169-SOHLH2, CCDC174, CCDC18, CCDC180, CCDC186, CCDC25,
CCDC28B, CCDC34, CCDC43, CCDC47, CCDC50, CCDC57, CCDC59, CCDC6, CCDC66, CCDC77, CCDC8, CCDC82, CCDC86, CCDC88A, CCDC88B, CCDC88C, CCDC9, CCDC91, CCDC93, CCNB1, CCNB1IP1, CCNDBP1, CCNF, CCNH, CCNK,
CCNL1, CCNL2, CCNT1, CCNT2, CCP110, CCPG1, CCS, CCSAP, CCT3, CCT5, CCT8, CD151, CD2AP, CD58, CD63, CDAN1, CDC16, CDC20P1, CDC25A, CDC25B, CDC27, CDC37, CDC40, CDC42, CDC42BPA,
CDC42BPB, CDC45, CDC5L, CDC6, CDC73, CDCA2, CDCA3, CDCA5, CDCA7, CDCA8, CDK10, CDK11A, CDK11B, CDK12, CDK13, CDK16, CDK5RAP1, CDK5RAP2, CDK5RAP3, CDK6, CDK9, CDKAL1, CDKN1B, CDR2, CDV3,
CDYL, CEBPG, CEBPZ, CECR7, CELF1, CEMIP2, CENPB, CENPC, CENPE, CENPF, CENPH, CENPL, CENPM, CENPO, CENPQ, CENPT, CENPU, CENPX, CEP104, CEP120, CEP131, CEP135, CEP152, CEP170, CEP170P1,
CEP192, CEP250, CEP295, CEP350, CEP43, CEP55, CEP57L1, CEP70, CEP72, CEP76, CEP78, CEP83, CEP85, CEP95, CERS2, CERT1, CETN3, CFAP20DC, CFAP298, CFAP298-TCP10L, CFAP36, CFDP1, CFH, CFL1, CFL1P5,
CFLAR, CHAF1A, CHAF1B, CHCHD3, CHCHD4, CHCHD7, CHD1, CHD1L, CHD2, CHD3, CHD4, CHD6, CHD7, CHD8, CHD9, CHERP, CHFR, CHLSN, CHMP2A, CHMP3, CHMP4A, CHMP4B, CHMP4BP1, CHMP5, CHPF2,
CHTF18, CHTOP, CIAO1, CIAO2A, CIB1, CIP2A, CIRBP, CIRSR, CISH, CIT, CIZ1, CKAP2, CKAP2L, CKAP5, CLASP1, CLASP2, CLASRP, CLCC1, CLCN3, CLCN6, CLCN7, CLEC11A, CLEC16A, CLIC1, CLINT1,
CLIP1, CLK1, CLK2, CLK3, CLN6, CLNS1A, CLPB, CLPTM1, CLPTM1L, CLSPN, CLSTN1, CLTA, CLTCL1, CLUH, CMC4, CMSS1, CMTR1, CNDP2, CNKSR3, CNNM3, CNOT1, CNOT12, CNOT3, CNOT4, CNOT8,
CNPY2, CNPY3, CNST, CNTRL, COA1, COA8, COASY, COG4, COG5, COG7, COIL, COL18A1, COLGALT1, COMMD3-BMI1, COMT, COP1, COPA, COPB2, COPG1, COPS4, COPS6, COQ8A, COQ9, COX11, COX17,
COX4I1, CPAP, CPEB1, CPEB2, CPEB4, CPED1, CPNE1, CPNE7, CPOX, CPSF1, CPSF2, CPSF3, CPSF6, CPSF7, CRACR2A, CRACR2B, CRAMP1, CRBN, CRCP, CREB1, CREB3L2, CREBBP, CREBRF, CREBZF, CRELD1,
CRIPT, CRK, CRLF3, CRNKL1, CROCCP2, CROCCP3, CRTC1, CRYZL1, CSAD, CSNK1A1, CSNK1D, CSNK1E, CSNK1G2, CSNK2A2, CSNK2B, CSPP1, CSTF3, CTBP1, CTCF, CTCFL, CTDSPL2, CTNNA1, CTNNB1, CTNNBL1, CTNND1,
CTPS1, CTR9, CTSA, CTSL, CTTN, CUL1, CUL2, CUL4A, CUL5, CUL7, CUTALP, CUX1, CWC15, CWC22, CWC25, CWC27, CWF19L2, CXXC1, CYB5R4, CYBA, CYBRD1, CYCS, CYFIP1, CYRIB, CYTH1,
CYTH2, CZIB, DAAM1, DALRD3, DAP3, DAPK1, DAPK3, DARS1, DAXX, DBF4, DBF4B, DBI, DBN1, DCAF1, DCAF11, DCAF13, DCAF5, DCAF6, DCAF8, DCTN1, DCTN2, DCUN1D1, DDB1, DDB2, DDHD1,
DDHD2, DDI2, DDIT3, DDRGK1, DDX1, DDX10, DDX11, DDX12B, DDX17, DDX18, DDX19A, DDX21, DDX23, DDX24, DDX27, DDX39A, DDX39B, DDX41, DDX42, DDX46, DDX47, DDX49, DDX5, DDX50, DDX52,
DDX54, DDX55, DDX56, DDX6, DECR1, DEF6, DEF8, DEK, DENND4A, DENND4B, DENND5A, DENR, DEPDC1, DGAT1, DGCR8, DGKD, DGLUCY, DHCR7, DHPS, DHRSX, DHX15, DHX16, DHX29, DHX30, DHX33,
DHX36, DHX37, DHX38, DHX8, DHX9, DIABLO, DIAPH1, DIAPH3, DICER1, DIDO1, DIP2A, DIS3, DKC1, DLD, DLEU1, DLG1, DLG5, DLST, DMAP1, DMTF1, DMTN, DMWD, DMXL2, DNAAF4-CCPG1, DNAH14,
DNAJA1, DNAJB1, DNAJB11, DNAJB14, DNAJB6, DNAJC10, DNAJC11, DNAJC17, DNAJC2, DNAJC21, DNAJC25, DNAJC25-GNG10, DNAJC3, DNAJC5, DNAJC6, DNAJC7, DNAJC8, DNAJC9, DNHD1, DNM1, DNM1L, DNM2, DNMT1, DNMT3B, DNPEP,
DNTTIP2, DOCK2, DOCK6, DOCK7, DOCK8, DOT1L, DPAGT1, DPF2, DPM1, DPP7, DPP8, DPY19L3, DPY19L4, DR1, DRAP1, DRC4, DROSHA, DSCR4, DTD1, DTL, DTNBP1, DUS1L, DUS3L, DUS4L-BCAP29, DUXAP8,
DUXAP9, DVL1, DVL3, DYNC1H1, DYNC1I2, DYNC1LI1, DYNC1LI2, DYNC2I1, DYNLRB1, DYNLT1, DYRK1A, E2F1, E2F2, E2F3, E2F4, E2F5, E4F1, EAPP, EBNA1BP2, ECHDC1, ECI1, ECI2, ECPAS, EDC3, EDC4,
EDEM1, EDF1, EEA1, EED, EEF1E1-BLOC1S5, EEF1G, EEF2, EEF2K, EFCAB14, EFTUD2, EGFL7, EGFL8, EGLN1, EGR1, EHBP1, EHBP1L1, EHMT1, EHMT2, EID1, EID3, EIF1AX, EIF2AK4, EIF2B1, EIF2B3, EIF2B4,
EIF2B5, EIF2D, EIF2S1, EIF2S2, EIF3A, EIF3B, EIF3C, EIF3D, EIF3G, EIF3I, EIF3J, EIF4A1, EIF4A3, EIF4B, EIF4E, EIF4E2, EIF4ENIF1, EIF4G1, EIF4G3, EIF4H, EIF5, EIF5B, ELAC2, ELAPOR2, ELF1,
ELF2, ELK4, ELL, ELL2, ELOA, ELOC, ELOF1, ELOVL5, ELOVL6, ELP2, ELP4, EMC1, EMC2, EME1, EML3, EMSY, ENGASE, ENO1, ENO2, ENPP3, ENSA, ENTPD4, ENTR1, EP300, EP400,
EP400P1, EPB41, EPB41L2, EPC1, EPC2, EPCAM, EPG5, EPHX2, EPIC1, EPPK1, EPRS1, EPS15, EPS15-AS1, EPS15L1, ERBIN, ERC1, ERCC1, ERCC3, ERCC5, ERCC6, ERGIC3, ERI3, ERICH1, ERLEC1, ERO1A,
ERP29, ERV3-1, ERVK3-1, ESCO1, ESF1, ESS2, ESYT1, ETF1, ETFA, ETFB, EVI5, EVL, EWSR1, EXO1, EXOC1, EXOC2, EXOC3, EXOC4, EXOC6, EXOC8, EXOSC10, EXOSC2, EXOSC8, EXOSC9, EXT2,
EYA3, EZH1, EZH2, EZR, FADS2, FADS3, FAF1, FAF2, FAM114A1, FAM120A, FAM120B, FAM133B, FAM13A, FAM13B, FAM162A, FAM177A1, FAM178B, FAM184A, FAM193A, FAM193B, FAM199X, FAM204A, FAM20B, FAM216A, FAM32A,
FAM50A, FAM53C, FAM76B, FAN1, FANCA, FANCD2, FANCI, FANCL, FAR1, FAR2P4, FARP2, FARSA, FASN, FASTK, FAU, FBH1, FBL, FBRS, FBRSL1, FBXL13, FBXO11, FBXO30, FBXO34, FBXO42, FBXO44,
FBXO5, FBXO6, FBXO9, FBXW5, FBXW7, FBXW8, FCGR2C, FCHO1, FCHO2, FCHSD1, FDFT1, FDPS, FDXR, FEM1C, FEN1, FERMT3, FEZ2, FGD5-AS1, FGD6, FGF13, FGFR3, FGFRL1, FHIP2A, FHIP2B, FHOD1,
FIGNL1, FIP1L1, FKBP15, FKBP3, FKBP4, FKBP5, FLAD1, FLCN, FLII, FLNA, FLNB, FLNC, FLOT1, FLOT2, FLVCR1, FMC1-LUC7L2, FMR1, FN3K, FNBP4, FNDC3A, FNDC3B, FNIP1, FOXJ3, FOXK2, FOXM1,
FOXRED1, FPGS, FRG1, FRG1HP, FRYL, FSAF1, FSD1L, FTSJ1, FTSJ3, FUBP1, FUBP3, FUS, FXN, FXR1, FXYD5, FYB1, FYCO1, FZR1, G3BP1, G3BP2, G6PD, GAB2, GAB3, GABBR1, GABPB1,
GABRE, GADD45A, GADD45GIP1, GAK, GALK2, GALNT10, GALNT11, GALNT12, GALNT5, GALT, GAN, GAPVD1, GAR1, GARS1-DT, GART, GAS1RR, GAS6, GATA2, GATAD1, GATAD2A, GATAD2B, GATD1, GATD1-DT, GBA2, GBF1,
GCAT, GCC2, GCFC2, GCLM, GCN1, GDI1, GEMIN6, GEMIN8, GEN1, GFM2, GGA1, GGA2, GGA3, GGNBP2, GGT7, GID8, GIGYF1, GIGYF2, GIPR, GIT2, GK5, GLA, GLB1L2, GLCCI1, GLE1,
GLG1, GLMN, GLS, GLT8D1, GLUL, GLYR1, GMEB2, GMNN, GMPR, GNAI2, GNAI3, GNAQ, GNG5, GNL1, GNL2, GNL3, GNL3L, GNPAT, GNPTAB, GOLGA1, GOLGA2, GOLGA3, GOLGA4, GOLGA5, GOLGA6L10,
GOLGA6L9, GOLGA6L9-OT1, GOLGA8A, GOLGA8B, GOLGB1, GOLIM4, GOLM2, GOLPH3L, GON4L, GP1BB, GP6-AS1, GPAA1, GPALPP1, GPANK1, GPAT4, GPATCH1, GPATCH11, GPATCH2L, GPATCH4, GPATCH8, GPBP1, GPBP1L1, GPCPD1, GPHN, GPR107,
GPS2, GRAMD4, GRB10, GREB1, GRIPAP1, GRK2, GRSF1, GRWD1, GS1-600G8.3, GSE1, GSK3B, GSPT1, GSS, GSTK1, GSTM4, GSTO1, GTF2A1, GTF2E2, GTF2F1, GTF2F2, GTF2H4, GTF2I, GTF3A, GTF3C1, GTF3C2,
GTF3C3, GTF3C5, GTF3C6, GTPBP10, GTPBP2, GTPBP3, GTPBP4, GUK1, GULP1, GUSB, GUSBP11, GUSBP18, GXYLT2, GYPC, GYS1, GZF1, H1-2, H1-3, H1-4, H1-5, H2AC12, H2AC17, H2BC12, H2BC18, H2BC21,
H2BC26, H2BC4, H2BC5, H2BC8, H2BC9, H3C12, HADHA, HADHB, HAGHL, HAPSTR1, HARS1, HAT1, HAUS5, HAUS8, HAX1, HBE1, HBG2, HBS1L, HCFC1, HCG18, HCLS1, HDAC1, HDAC10, HDAC2, HDAC5,
HDAC6, HDAC7, HDDC2, HDGF, HDGFL2, HDLBP, HEATR1, HEBP2, HECTD1, HECTD3, HECTD4, HEIH, HELLS, HELZ, HEMGN, HEMK1, HEPH, HERC1, HERC2, HERC2P2, HERC2P3, HEXIM1, HGS, HHEX, HIBCH,
HIC2, HIF1A, HIP1, HIP1R, HIPK1, HIPK2, HIRA, HIRIP3, HIVEP1, HJURP, HK1, HK2, HLTF, HM13, HMBOX1, HMBS, HMG20A, HMG20B, HMGB1, HMGB1P6, HMGB2, HMGB3, HMGCS1, HMGN1, HMGN5,
HMGXB4, HMMR, HNRNPA1, HNRNPA2B1, HNRNPA3, HNRNPA3P6, HNRNPAB, HNRNPC, HNRNPD, HNRNPDL, HNRNPH1, HNRNPH2, HNRNPH3, HNRNPK, HNRNPL, HNRNPM, HNRNPR, HNRNPU, HNRNPUL1, HNRNPUL2, HNRNPUL2-BSCL2, HOOK2, HOOK3, HOXB-AS1, HOXB3,
HOXB4, HOXC6, HOXC9, HP1BP3, HPCAL1, HRC, HSD17B4, HSF1, HSF4, HSP90AA1, HSP90AB1, HSP90AB2P, HSP90AB3P, HSP90AB4P, HSP90B1, HSPA1A, HSPA1B, HSPA4, HSPA4L, HSPA5, HSPA8, HSPA9, HSPD1, HSPG2, HSPH1,
HTATSF1, HTT, HUWE1, HYOU1, HYPK, IARS1, IARS2, ICA1, ICAM5, ICE1, ICE2, ID2, IDH3B, IDH3G, IDUA, IER2, IER3, IER5, IFNAR2, IFNAR2-IL10RB, IFRD2, IFT172, IFT54, IGBP1, IGF2BP1,
IGF2BP2, IGF2BP3, IGF2R, IGFL2-AS1, IGHMBP2, IK, IKBIP, IKBKB, IKZF5, ILF2, ILF3, ILKAP, ILRUN, IMMP1L, IMMT, IMP4, IMPDH1, INCENP, INF2, ING1, ING5, INO80, INO80B, INO80B-WBP1, INO80E,
INPP5B, INPPL1, INTS1, INTS10, INTS11, INTS13, INTS3, INTS6L, INTS7, INVS, IP6K2, IPO5, IPO7, IPO8, IPO9, IQCB1, IQCC, IQCE, IQGAP1, IQGAP2, IQGAP3, IRF3, IST1, ISY1, ISY1-RAB43,
ISYNA1, ITCH, ITFG1, ITGA2B, ITGA5, ITGAV, ITGB1, ITGB3BP, ITM2B, ITPR1, ITPR3, ITPRID2, ITSN2, IVNS1ABP, IWS1, JADE1, JAG2, JAK1, JAK2, JARID2, JMJD1C, JMJD6, JMY, JPT2, JUN,
JUNB, JUND, KANK2, KANSL1, KANSL2, KANSL3, KARS1, KAT2A, KAT5, KAT6A, KAT6B, KAT8, KBTBD11-OT1, KCNAB2, KCNH2, KCNJ15, KCNJ6, KCNK5, KCNMB3, KCNQ1OT1, KDM1A, KDM2A, KDM2B, KDM3A, KDM3B,
KDM4A, KDM4B, KDM4C, KDM5A, KDM5B, KDM5C, KDM6A, KDM7A, KEL, KHDC4, KHDRBS1, KHNYN, KHSRP, KIAA0513, KIAA1143, KIDINS220, KIF11, KIF13A, KIF13B, KIF14, KIF15, KIF16B, KIF18A, KIF18B, KIF1B,
KIF1C, KIF20A, KIF20B, KIF21A, KIF21B, KIF22, KIF23, KIF2C, KIF3C, KIF4A, KIF5A, KIF5B, KIFC1, KIFC2, KIFC3, KIN, KIZ, KLC1, KLF3, KLF6, KLHDC4, KLHL17, KLHL18, KLHL20, KLHL22,
KLHL23, KMT2A, KMT2B, KMT2C, KMT2D, KMT2E, KMT2E-AS1, KMT5A, KMT5C, KNL1, KNOP1, KNTC1, KPNA1, KPNA4, KPNA6, KRI1, KRIT1, KRR1, KRT18P31, KRT18P5, KRT8, KRT8P33, KRT8P39, KTN1, KXD1,
KYAT1, L3HYPDH, L3MBTL1, L3MBTL3, LAMA5, LAMTOR2, LAP3, LARP1, LARP1B, LARP4, LARP7, LARS1, LARS2, LAS1L, LASP1, LATS1, LBHD1, LCAT, LCOR, LDB1, LDLR, LDLRAP1, LEMD3, LENG8, LEO1,
LETM1, LGR4, LIG1, LIMA1, LIME1, LIMS1, LIN7C, LINC-PINT, LINC00471, LINC00534, LINC00630, LINC01002, LINC01029, LINC01088, LINC01089, LINC01572, LINC01597, LINC01606, LINC02327, LINC02476, LINC02506, LINC02864, LINC03009, LIX1-AS1, LMAN2,
LMF2, LMNA, LMNB1, LMNB2, LMTK3, LNPEP, LONP1, LONP2, LPCAT4, LPIN1, LPIN2, LPIN3, LRBA, LRCH3, LRCH4, LRIF1, LRP8, LRPAP1, LRPPRC, LRRC37A3, LRRC40, LRRC47, LRRC59, LRRC8D, LRRCC1,
LRRFIP1, LRRFIP1P1, LRRFIP2, LSG1, LSM14A, LSM14B, LSM3, LSM5, LSM8, LSS, LTBP4, LTV1, LUC7L, LUC7L2, LUC7L3, LUZP1, LY6G5B, LYAR, LYN, LYPLAL1, LZIC, LZTR1, M6PR, MACF1, MACO1,
MACROH2A1, MAD1L1, MAEA, MAFG, MAGEA3, MAGI1, MAGOH, MAGOHB, MAK16, MALAT1, MAMDC4, MAN1A1, MAN1A2, MAN1B1, MAN2A1, MAN2A2, MAN2C1, MANF, MAP1A, MAP1B, MAP1LC3B, MAP2K2, MAP2K7, MAP3K4, MAP3K7,
MAP4, MAP4K3, MAP4K4, MAP7D1, MAP7D3, MAPK11, MAPK12, MAPK14, MAPK8, MAPK8IP3, MAPKAPK2, MAPKAPK5, MAPRE1, MAPRE3, MARCHF3, MARCHF6, MARF1, MARK3, MARK4, MAST1, MAST2, MAT2A, MATCAP1, MATN1-AS1, MATR3,
MAX, MAZ, MBD1, MBD4, MBNL1, MBNL2, MBOAT2, MBTPS1, MCCC2, MCEE, MCM10, MCM2, MCM3, MCM3AP, MCM3AP-AS1, MCM4, MCM5, MCM6, MCM7, MCM8, MCTS2, MDC1, MDH1, MDM4, MDN1,
MEA1, MEAF6, MECP2, MECR, MED1, MED12, MED13, MED13L, MED15, MED16, MED23, MED24, MED6, MEF2A, MEF2C, MEF2C-AS1, MEGF6, MESD, METAP1, METAP2, METTL14, METTL16, METTL17, METTL25B, METTL2B,
METTL3, MFAP1, MFGE8, MFN2, MGA, MGC4859, MIA3, MIB1, MIB2, MICA, MICAL2, MICAL3, MICALL2, MICB, MICOS10, MICOS10-NBL1, MICU1, MICU2, MID1IP1, MIDEAS, MIDN, MIER1, MIER2, MIGA2, MIIP,
MIMS1, MINDY2, MINK1, MIR142HG, MIR144, MIR3171HG, MIR3618, MIR3652, MIR3667HG, MIR3916, MIR4435-2HG, MIR4751, MIR548XHG, MIR6125, MIS18BP1, MITD1, MITF, MKI67, MKLN1, MKNK1, MKNK2, MKRN1, MKRN3, MKS1, MLEC,
MLF1, MLF2, MLH1, MLLT10, MLLT6, MLX, MLXIP, MLXIPL, MMP17, MMS22L, MMUT, MNMIP1, MNT, MOGS, MON2, MORC2, MORC3, MORF4L1, MORF4L2, MOV10, MPG, MPHOSPH10, MPHOSPH6, MPHOSPH8, MPHOSPH9,
MPRIP, MPZL1, MRE11, MRFAP1, MRFAP1L1, MRNIP, MROH1, MROH7-TTC4, MRPL12, MRPL16, MRPL2, MRPL21, MRPL30, MRPL33, MRPL46, MRPL47, MRPS10, MRPS15, MRPS18C, MRPS21, MRPS23, MRPS25, MRPS27, MRPS33, MRPS34,
MRPS5, MRPS7, MRPS9, MRRF, MRS2, MRTO4, MSH3, MSH5, MSH5-SAPCD1, MSH6, MSL1, MSL3, MSL3B, MSN, MTA1, MTBP, MTCH1, MTCL1, MTCL2, MTDH, MTERF4, MTF2, MTFR1, MTFR1L, MTHFD1L
